REV-ERBA represses gene expression
Homo sapiens, Harmonizome dataset Reactome Pathways

Set type: pathway
Association: protein-pathway associations from curated pathways
Measurement: association by literature curation

Genes (24):
BMAL1, CARM1, CHD9, CLOCK, CREBBP, ELOVL3, EP300, HDAC3, HELZ2, MED1, NCOA1, NCOA2, NCOA6, NCOR1, NPAS2, NR1D1, PPARA, PPARGC1A, RORA, RXRA, SMARCD3, TBL1X, TBL1XR1, TGS1
